Organism: Mus musculus
Source: Gene Ontology annotations
Aspect: biological process
Evidence codes: IEA electronic annotation; ISO sequence orthology; ISS sequence or structural similarity

Genes annotated directly (7):
- Prkaa2 (protein kinase, AMP-activated, alpha 2 catalytic subunit): acts upstream of positive effect, ISO
- Plin3 (perilipin 3): involved in, ISS; IEA; ISO
- Plin2 (perilipin 2): involved in, ISS; IEA; ISO
- Kat5 (K(lysine) acetyltransferase 5): acts upstream of positive effect, ISS; ISO
- Prkaa1 (protein kinase, AMP-activated, alpha 1 catalytic subunit): acts upstream of positive effect, ISO
- Pnpla2 (patatin-like phospholipase domain containing 2): involved in, ISO
- Chka (choline kinase alpha): acts upstream of positive effect, ISO; ISS | involved in, ISO

GO term: lipid droplet disassembly
The disaggregation of a lipid particle into its constituent components.
Identifier: GO:1905691
Synonyms: adiposome disassembly; lipid body disassembly; lipid droplet reserve breakdown; lipid particle disassembly
Parent terms: is a lipid droplet organization; is a organelle disassembly
